# abnormal first pharyngeal pouch morphology

Organism: Mus musculus (genes given as human orthologs)
Source: Harmonizome dataset MPO Gene-Phenotype Associations
Set type: phenotype
Association: gene-phenotype associations from phenotyping studies of knockout mice
Measurement: association by various assays depending on phenotype

any structural anomaly of the first endodermal branchial pouch located between the first and second branchial arches; in mammals, the first pouch elongates to form a diverticulum known as the tubotympanic recess; the distal portion of this recess expands to reach the first branchial groove and form the middle ear cavity (aka tympanic cavity) and mastoid antrum; its proximal part remains tubular and forms the auditory tube (aka Eustachian or pharyngotympanic tube), which forms a communication between the nasopharynx and tympanic cavity (Mammalian Phenotype Ontology, MP_0013222)

Genes (1):
EYA1

Link: http://www.informatics.jax.org/searches/Phat.cgi?id=MP:0013222
